Organism: Homo sapiens
Source: miEAA, GO Annotations indirect mature

microRNAs (37):
- hsa-let-7c-5p
- hsa-miR-124-3p
- hsa-miR-126-3p
- hsa-miR-128-3p
- hsa-miR-132-3p
- hsa-miR-133b
- hsa-miR-138-5p
- hsa-miR-142-5p
- hsa-miR-155-3p
- hsa-miR-155-5p
- hsa-miR-181a-5p
- hsa-miR-181b-5p
- hsa-miR-181c-5p
- hsa-miR-192-5p
- hsa-miR-199a-5p
- hsa-miR-199b-5p
- hsa-miR-200c-3p
- hsa-miR-204-5p
- hsa-miR-215-5p
- hsa-miR-216a-5p
- hsa-miR-217-5p
- hsa-miR-22-3p
- hsa-miR-221-3p
- hsa-miR-23b-3p
- hsa-miR-29c-3p
- hsa-miR-331-3p
- hsa-miR-34a-3p
- hsa-miR-34a-5p
- hsa-miR-373-3p
- hsa-miR-4474-5p
- hsa-miR-449a
- hsa-miR-449b-5p
- hsa-miR-520c-3p
- hsa-miR-543
- hsa-miR-548at-5p
- hsa-miR-9-5p
- hsa-miR-92a-3p

microRNA set: negative regulation of prostaglandin biosynthetic process (GO:0031393)
